Organism: Homo sapiens
Source: Harmonizome dataset DISEASES Text-mining Gene-Disease Association Evidence Scores
Set type: disease
Association: gene-disease associations from automated text-mining of biomedical literature
Measurement: association by text-mining

Genes (28):
ADAM2, RNASE3, CSF2RA, GPX5, GPX4, GPX1, CD4, CCL8, IGHV3-9, CD68, IL4, PRF1, NCAM1, NAT2, RNASE2, NR1I2, KRT18, CBLIF, CMA1, HLA-A, DPT, CCL13, IL10, IL13, NGFR,
MS4A2, CCL2, CSF2

Gene set: intrinsic asthma
An asthma that is triggered by factors not related to allergies such as anxiety, stress, exercise, cold air, dry air, hyperventilation, smoke, viruses, chemical irritants, autonomic imbalance, hormonal deficiencies and psychogenic influences. It is characterized by airway obstruction and inflammation that is at least partially reversible with medication. The symptoms include coughing, wheezing, shortness of breath or rapid breathing, and chest tightness. (Human Disease Ontology, DOID_9360)
